Organism: Homo sapiens
Source: singleCellBase
Tissue: Kidney

Markers, PMID 30948627 (1):
NKG7

Markers, PMID 31209404 (4):
- CD3E (CD3 epsilon subunit of T-cell receptor complex)
- CD3D (CD3 delta subunit of T-cell receptor complex)
- NCAM1 (neural cell adhesion molecule 1)
- TYROBP (transmembrane immune signaling adaptor TYROBP)

Markers, PMID 31896769 (2):
GNLY NKG7

Markers, PMID 32107344 (2):
NKG7 KLRB1

Markers, PMID 33162821 (6):
- CCL5 (C-C motif chemokine ligand 5)
- CD3D (CD3 delta subunit of T-cell receptor complex)
- CD69 (CD69 molecule)
- CXCR4 (C-X-C motif chemokine receptor 4)
- KLRB1 (killer cell lectin like receptor B1)
- TRAC (T cell receptor alpha constant)

Cell type: Natural killer (NK) cells, Kidney
Subtypes: Kidney NKT cells
Papers: Single-Cell RNA Sequencing Identifies Candidate Renal Resident Macrophage Gene Expression Signatures across Species | The immune cell landscape in kidneys of patients with lupus nephritis | Single-cell RNA sequencing of Human kidney | Single cell transcriptomics identifies focal segmental glomerulosclerosis remission endothelial biomarker | Identification of a novel cancer stem cell subpopulation that promotes progression of Human fatal renal cell carcinoma by single-cell RNA-seq analysis
